NONMMUG008354
Mus musculus, miEAA, NPInter mature

microRNAs (3):
mmu-miR-377-3p, mmu-miR-431-5p, mmu-miR-544-5p
